Atorvastatin Action Pathway
Rattus norvegicus, SMPDB, Enrichment Map gene sets

Identifier: SMP0000131
Note: members projected from human orthologs

Genes (19):
- Lipa (lipase A, lysosomal acid type)
- Lss (lanosterol synthase)
- Pmvk (phosphomevalonate kinase)
- Sc5d (sterol-C5-desaturase)
- Ebp (EBP, cholestenol delta-isomerase)
- Mvd (mevalonate diphosphate decarboxylase)
- Fdps (farnesyl diphosphate synthase)
- Ggps1 (geranylgeranyl diphosphate synthase 1)
- Msmo1 (methylsterol monooxygenase 1)
- Tm7sf2 (transmembrane 7 superfamily member 2)
- Cyp51 (cytochrome P450, family 51)
- Hsd17b7 (hydroxysteroid (17-beta) dehydrogenase 7)
- Hmgcr (3-hydroxy-3-methylglutaryl-CoA reductase)
- Dhcr24 (24-dehydrocholesterol reductase)
- Sqle (squalene epoxidase)
- Fdft1 (farnesyl diphosphate farnesyl transferase 1)
- Soat1 (sterol O-acyltransferase 1)
- Acat2 (acetyl-CoA acetyltransferase 2)
- Idi1 (isopentenyl-diphosphate delta isomerase 1)
